# Terminal differentiation cells, Testicle

Organism: Mus musculus
Source: singleCellBase
Tissue: Testicle

Markers, PMID 31243281 (2):
Kit, Stra8

Papers: Developmental kinetics and transcriptome dynamics of stem cell specification in the spermatogenic lineage
